Organism: Drosophila melanogaster
Source: Alliance of Genome Resources curated wild-type expression

Genes expressed here (1):
- fru (fruitless): (adult stage, in situ reporter) PMID:20832311

Structure: adult fruitless aIP-f neuron
Adult fruitless neuron that develops from neuroblast VPNl&d1 (Ito et al., 2010; Yu et al., 2010). There are approximately 23 of these cells per hemisphere (Cachero et al., 2010).
Identifier: FBbt:00110441
Synonyms: aIP-f neuron; fru-aIP-f
Parent terms: is a fruitless expressing neuron; is a adult VPNl&d1 lineage neuron
